Organism: Homo sapiens
Source: DisGeNET, all sources
Class: Acquired Abnormality

Score below 0.1, mostly text-mined (9):
ACP3, TRIM23, CYP17A1, IGF1, IGFBP3, PIP, PPP1R8, NAA10, BCCIP

Disease: Breast Cyst
UMLS: C0006144
